Organism: Homo sapiens
Source: Enrichr library Orphanet Augmented 2021
Set type: genes associated with a disease
Resource: http://www.orphadata.org/

Genes (101):
ABI2, ACVR2B, ADAMTS19, ADAMTS20, ADCY1, ADGRL3, ADGRV1, AIF1L, ALDH7A1, ARFGEF3, ARHGEF26, ATRNL1, BMP7, BMPR1A, CACNG4, CCDC160, CECR2, CHST9, COBL, COL2A1, CSRNP3, CTNND2, CXADR, CXXC4, DPYSL5,
EFNB3, ENAH, ENTREP1, EPHA7, ERBB4, ERC2, FAT3, FBN3, FGF12, FGFR2, FIGN, FLRT3, FRAS1, FREM2, FZD3, GREB1, HCN4, HEY2, HS6ST2, HS6ST3, HUNK, ID4, IGDCC3, IGSF3, IL17RD,
IRS4, JPH1, KIF1A, LONRF2, LRP2, LYPD6, MAGI1, MAPK4, MARK1, MEGF10, MSI1, MYO3A, NKAIN1, NPY1R, OBSL1, PBX1, PCDH19, PCDH20, PCDHA10, PCDHA11, PCDHA12, PCDHA13, PCDHAC1, PHF21B, PLCH1,
PLEKHG4B, PLEKHH1, PPP1R9A, PRKAA2, PRTG, PTPRZ1, PWWP3B, RIMS4, RND2, RPRM, SALL3, SEMA3E, SEMA6A, SHROOM2, SLC35F1, SLC7A2, SMTNL2, SOX2, SOX3, SPSB4, STOX2, SYTL5, TMEM178B, TOX3, WNK3,
ZNF462

Gene list: Complete cryptophthalmia ORPHA:98949
